GO term: COPII-coated ER to Golgi transport vesicle
Species: Candida albicans SC5314
Database: Gene Ontology annotations
Description: A vesicle with a coat formed of the COPII coat complex proteins. The COPII coat complex is formed by the Sec23p/Sec24p and the Sec13p/Sec31p heterodimers. COPII-associated vesicles transport proteins from the rough endoplasmic reticulum to the Golgi apparatus (anterograde transport).
Identifier: GO:0030134
Synonyms: COPII-associated ER to Golgi transport vesicle; COPII-associated vesicle; COPII-coated vesicle
Parent terms: is a coated vesicle
Child terms with annotated genes: ER to Golgi transport vesicle membrane (13)
Aspect: cellular component
Evidence codes: IBA biological aspect of ancestor

Genes annotated directly: is active in, IBA (13):
- EMP24 (Emp24p)
- ERV25 (Erv25p)
- CAALFM_C202800WA (uncharacterized protein)
- CAALFM_C504860CA (uncharacterized protein)
- ERV46 (Erv46p)
- CAALFM_C307130WA (cornichon family protein)
- ERP5 (Erp5p)
- CAALFM_CR05700CA (protein transporter YIF1)
- CAALFM_C111600WA (uncharacterized protein)
- CAALFM_C205290CA (uncharacterized protein)
- CAALFM_C304780CA (uncharacterized protein)
- EMP46 (Emp46p)
- CAALFM_C207810WA (uncharacterized protein)

Further genes annotated to more specific terms (13):
CAALFM_C102510WA, CAALFM_C203410WA, CAALFM_C302080WA, CAALFM_C503140CA, CAALFM_C701660CA, PGA63, SAR1, SEC13, SEC22, SEC23, SEC24, USO1, VTI1
